GO0001841 neural tube formation
Mus musculus, miEAA, miRWalk GO mature

microRNAs (16):
mmu-miR-9-5p, mmu-miR-324-3p, mmu-miR-181a-5p, mmu-miR-141-3p, mmu-miR-122-5p, mmu-miR-362-5p, mmu-miR-340-5p, mmu-miR-30e-5p, mmu-miR-297a-5p, mmu-miR-136-5p, mmu-miR-425-5p, mmu-miR-190a-5p, mmu-miR-758-3p, mmu-miR-17-5p, mmu-miR-15a-5p, mmu-miR-34b-5p
